Phenotype: embryonic/larval cerebral tracheal anastomosis
Species: Drosophila melanogaster
Database: FlyBase phenotype annotations (phenotypic class, or the anatomical structure affected)
Description: Tracheal node of the embryo or larva head formed by fusion of spurs from the left and right cerebral branches.
Identifier: FBbt:00000396
Synonyms: larval CA; larval dorsal cervical anastomosis
Parent terms: is a tracheal node; part of tracheal metamere 1

Genes whose perturbation gives this phenotype (1):
- unpg (unplugged): unpg<r225> PMID:8582298; unpg<r1> PMID:8582298; unpg<r37> PMID:8582298
